Relations of Homo sapiens MLEC in curated interaction databases, through Pathway Commons

MLEC interacts with AGR2 (BioGRID) [PMID 30575818]; AKAP1 (BioGRID) [PMID 34079125]; BIRC3 (BioGRID) [PMID 30948266]; CALR3 (BioGRID) [PMID 34079125]; CALU (BioGRID) [PMID 34079125]; CANX (BioGRID) [PMID 35271311]; CCDC47 (BioGRID) [PMID 35271311]; CCNF (BioGRID) [PMID 36114006]; CDK7 (BioGRID) [PMID 36042349]; CEP152 (IntAct/BioGRID) [PMID 26638075]; CEP78 (BioGRID) [PMID 35271311]; CFTR (IntAct) [PMID 26618866, 36012204]; CLPP (BioGRID) [PMID 32628020]; COPS5 (BioGRID) [PMID 31950832]; CTSD (BioGRID) [PMID 26344197]; CYB5A (BioGRID) [PMID 31536960]; CYB5B (BioGRID) [PMID 31536960]; CYB5R3 (BioGRID) [PMID 31536960]; DAD1 (IntAct/BioGRID) [PMID 31831667, 35271311]; DDOST (IntAct/BioGRID) [PMID 22988243, 31831667, 35271311]; DLST (IntAct/BioGRID) [PMID 29128334]; DNAJC25 (BioGRID) [PMID 33957083]; DNAJC3 (BioGRID) [PMID 33957083]; DNAJC30 (BioGRID) [PMID 33957083]; ELAVL1 (BioGRID) [PMID 19322201].
MLEC interacts with ESR1 (IntAct/BioGRID) [PMID 31527615]; ESR2 (BioGRID) [PMID 29509190]; FAM241A (BioGRID) [PMID 35271311]; GOLT1B (IntAct/BioGRID) [PMID 26496610]; HADHB (BioGRID) [PMID 31536960]; HECTD1 (BioGRID) [PMID 29511261]; HERC2 (BioGRID) [PMID 25476789]; HSCB (IntAct/BioGRID) [PMID 28380382]; IKBKE (IntAct) [PMID 17353931]; KRTCAP2 (BioGRID) [PMID 35271311]; LRRC59 (BioGRID) [PMID 34079125]; MAGT1 (IntAct) [PMID 31831667]; MAPT (IntAct) [PMID 35063084]; MCC (IntAct) [PMID 17353931]; MCM2 (BioGRID) [PMID 25963833]; MCM5 (BioGRID) [PMID 25963833]; MGST1 (BioGRID) [PMID 31536960]; MMGT1 (BioGRID) [PMID 27342126]; NBR1 (BioGRID) [PMID 33545068]; NCAPD3 (IntAct) [PMID 29028794]; NCLN (BioGRID) [PMID 35271311]; NPC1 (BioGRID) [PMID 33144569]; NR3C1 (BioGRID) [PMID 31182584]; OST4 (IntAct/BioGRID) [PMID 31831667, 35271311]; OSTC (BioGRID) [PMID 35271311].
MLEC interacts with P2RY6 (IntAct/BioGRID) [PMID 30833792]; PDIA4 (BioGRID) [PMID 34079125]; PGRMC1 (BioGRID) [PMID 35271311]; PICALM (BioGRID) [PMID 35271311]; PLD4 (BioGRID) [PMID 35007762]; PLEKHA4 (BioGRID) [PMID 31091453]; PSEN1 (IntAct/BioGRID) [PMID 25959826]; PTPRO (BioGRID) [PMID 28675297]; RAB7A (IntAct/BioGRID) [PMID 26496610]; RACK1 (BioGRID) [PMID 35271311]; RB1CC1 (BioGRID) [PMID 34226595]; RBM14 (BioGRID) [PMID 35271311]; RBM8A (BioGRID) [PMID 26344197]; RIN3 (IntAct/BioGRID) [PMID 32552912]; RIPPLY3 (IntAct) [PMID 35914814]; RNF4 (BioGRID) [PMID 29180619]; RPN1 (IntAct/BioGRID) [PMID 22988243, 30021884, 31831667, 35271311]; RPN2 (IntAct/BioGRID) [PMID 22988243, 28514442, 31831667, 33961781, 35271311]; RPS16 (BioGRID) [PMID 22939629]; SCLT1 (IntAct/BioGRID) [PMID 26638075]; SEC61B (BioGRID) [PMID 34079125]; SLC15A3 (IntAct/BioGRID) [PMID 30833792]; SLC25A4 (BioGRID) [PMID 31536960]; STT3A (BioGRID) [PMID 35271311]; STT3B (IntAct/BioGRID) [PMID 27173435, 31831667, 35271311].
MLEC interacts with SYNE3 (BioGRID) [PMID 34079125]; TCTN1 (IntAct/BioGRID) [PMID 26638075]; TCTN2 (IntAct/BioGRID) [PMID 26638075]; TCTN3 (IntAct/BioGRID) [PMID 26638075]; TGOLN2 (BioGRID) [PMID 35696571]; TIA1 (BioGRID) [PMID 35271311]; TMEM106B (BioGRID) [PMID 33545068]; TMEM258 (IntAct/BioGRID) [PMID 26472760, 31831667]; TMEM41B (BioGRID) [PMID 30352685]; TOLLIP (BioGRID) [PMID 33545068]; TRAF6 (IntAct) [PMID 17353931]; TRIM25 (BioGRID) [PMID 29117863]; TRIM67 (BioGRID) [PMID 36215168]; TSNAX (IntAct/BioGRID) [PMID 26496610]; TUSC3 (BioGRID) [PMID 33961781]; UMOD (IntAct) [PMID 32045104]; UNC93B1 (IntAct/BioGRID) [PMID 30833792]; VAPA (BioGRID) [PMID 34079125]; VDAC1 (BioGRID) [PMID 31536960]; VDAC3 (BioGRID) [PMID 31536960]; VIRMA (BioGRID) [PMID 29507755]; WWOX (BioGRID) [PMID 30619736].
MLEC is in a complex with DAD1 (IntAct) [PMID 14681455, 27085638, 31831667]; DDOST (IntAct) [PMID 14681455, 27085638, 31831667]; MAGT1 (IntAct) [PMID 14681455, 27085638, 31831667]; OST4 (IntAct) [PMID 14681455, 27085638, 31831667]; RPN1 (IntAct) [PMID 14681455, 27085638, 31831667]; RPN2 (IntAct) [PMID 14681455, 27085638, 31831667]; STT3B (IntAct) [PMID 14681455, 27085638, 31831667]; TMEM258 (IntAct) [PMID 14681455, 27085638, 31831667].